Organism: Homo sapiens
Source: Harmonizome dataset GO Biological Process Annotations 2023
Set type: biological process
Association: gene-biological process associations from curated gene annotations
Measurement: association by literature curation

Genes (7):
SNPH SNAP25 UNC13B UNC13C BLOC1S6 UNC13A STX1B

Gene set: synaptic vesicle docking
The initial attachment of a synaptic vesicle membrane to the presynaptic membrane, mediated by proteins protruding from the membrane of the synaptic vesicle and the target membrane. (Gene Ontology, GO_0016081)
Link: http://amigo.geneontology.org/amigo/term/GO_0016081
